ACACB (Homo sapiens): relations recorded in curated interaction databases

ACACB interacts with ACAA1 (BioGRID) [PMID 33961781]; ACACA (BioGRID) [PMID 33961781]; ANKRD28 (IntAct/BioGRID) [PMID 24255178]; ANLN (BioGRID) [PMID 33961781]; ARF4 (BioGRID) [PMID 35844135]; ARL10 (BioGRID) [PMID 35844135]; ARL5A (BioGRID) [PMID 35844135]; ATG16L1 (BioGRID) [PMID 37689310]; BAG5 (BioGRID) [PMID 33961781]; BCDIN3D (BioGRID) [PMID 33961781]; BCOR (BioGRID) [PMID 26687479]; BTRC (BioGRID) [PMID 37689310]; C2CD6 (BioGRID) [PMID 33961781]; CCDC107 (BioGRID) [PMID 33961781]; CCNF (BioGRID) [PMID 33729478, 36114006]; CD247 (IntAct) [PMID 24502978]; CDK17 (IntAct/BioGRID) [PMID 32707033]; CDK7 (IntAct/BioGRID) [PMID 32707033]; CDKL1 (IntAct/BioGRID) [PMID 32707033]; CIAO1 (BioGRID) [PMID 37689310]; COP1 (BioGRID) [PMID 33961781, 37689310]; CSNK1G3 (IntAct/BioGRID) [PMID 32707033]; DAPK3 (IntAct/BioGRID) [PMID 32707033]; DCAF10 (BioGRID) [PMID 37689310]; DCAF12 (BioGRID) [PMID 37689310].
ACACB interacts with DCAF13 (BioGRID) [PMID 37689310]; DCAF15 (BioGRID) [PMID 31452512]; DCAF16 (BioGRID) [PMID 37689310]; DCAF4 (BioGRID) [PMID 37689310]; DCAF6 (BioGRID) [PMID 37689310]; DDB2 (BioGRID) [PMID 37689310]; DET1 (BioGRID) [PMID 37689310]; DOCK5 (BioGRID) [PMID 33961781]; DPPA4 (BioGRID) [PMID 26687479]; DTX2 (BioGRID) [PMID 35198878]; DUSP22 (IntAct/BioGRID) [PMID 28330616]; DYRK2 (IntAct) [PMID 32707033]; EED (BioGRID) [PMID 37689310]; EGFR (BioGRID) [PMID 28065597]; ELAVL1 (BioGRID) [PMID 19322201]; ELP3 (BioGRID) [PMID 33961781]; ERCC8 (BioGRID) [PMID 37689310]; EVA1C (BioGRID) [PMID 33961781]; FBXW5 (BioGRID) [PMID 37689310]; FOS (IntAct/BioGRID) [PMID 35140242]; GBA1LP (BioGRID) [PMID 33961781]; GNB2 (BioGRID) [PMID 37689310]; GPRC5B (BioGRID) [PMID 33961781]; GRK7 (BioGRID) [PMID 33961781]; GRWD1 (BioGRID) [PMID 37689310].
ACACB interacts with GSK3A (BioGRID) [PMID 33961781]; GSK3B (BioGRID) [PMID 33961781]; H4C1 (IntAct/BioGRID) [PMID 28514442]; H4C11 (IntAct/BioGRID) [PMID 28514442]; H4C12 (IntAct/BioGRID) [PMID 28514442]; H4C13 (IntAct/BioGRID) [PMID 28514442]; H4C14 (IntAct/BioGRID) [PMID 28514442]; H4C15 (IntAct/BioGRID) [PMID 28514442]; H4C16 (IntAct/BioGRID) [PMID 28514442]; H4C2 (IntAct/BioGRID) [PMID 28514442]; H4C3 (IntAct/BioGRID) [PMID 28514442]; H4C4 (IntAct/BioGRID) [PMID 28514442]; H4C5 (IntAct/BioGRID) [PMID 28514442]; H4C6 (IntAct/BioGRID) [PMID 28514442]; H4C8 (IntAct/BioGRID) [PMID 28514442]; H4C9 (IntAct/BioGRID) [PMID 28514442]; HDAC1 (BioGRID) [PMID 34709266]; HLCS (IntAct/BioGRID) [PMID 20085763]; HMGA1 (IntAct/BioGRID) [PMID 30021884]; HOOK3 (BioGRID) [PMID 28718761]; HPCAL4 (BioGRID) [PMID 33961781]; HUWE1 (BioGRID) [PMID 25147182]; IDS (BioGRID) [PMID 33961781]; IFNE (BioGRID) [PMID 33961781]; INAVA (BioGRID) [PMID 33961781].
ACACB interacts with KDM1A (BioGRID) [PMID 34709266]; LTN1 (BioGRID) [PMID 29540532]; MID1IP1 (BioGRID) [PMID 33961781]; MLF1 (BioGRID) [PMID 33961781]; MRPL46 (BioGRID) [PMID 33961781]; MYC (IntAct) [PMID 21150319]; NAA40 (BioGRID) [PMID 33916271]; NANOG (BioGRID) [PMID 26687479]; NPAP1 (BioGRID) [PMID 33961781]; NPTXR (BioGRID) [PMID 33961781]; NR2C2 (BioGRID) [PMID 30463901]; NR3C1 (BioGRID) [PMID 31182584]; NT5DC1 (BioGRID) [PMID 33961781]; NUP43 (BioGRID) [PMID 37689310]; NXPH3 (BioGRID) [PMID 33961781]; OXSR1 (IntAct/BioGRID) [PMID 32707033]; PAFAH1B1 (BioGRID) [PMID 37689310]; PAK6 (IntAct/BioGRID) [PMID 32707033]; PCGF1 (BioGRID) [PMID 26687479]; PEX14 (IntAct/BioGRID) [PMID 35044719]; PHF21A (BioGRID) [PMID 34709266]; PLEKHA4 (BioGRID) [PMID 31091453]; POC1B (BioGRID) [PMID 37689310]; POU5F1 (BioGRID) [PMID 26687479]; PPARD (BioGRID) [PMID 33961781].
ACACB interacts with PPM1H (IntAct) [PMID 31663853]; PPP2R2B (IntAct) [PMID 19156129]; PRKAA1 (BioGRID) [PMID 33961781]; PRKAA2 (HPRD) [PMID 9148944]; PRKG1 (IntAct/BioGRID) [PMID 32707033]; PTEN (BioGRID) [PMID 21532586]; PWP1 (BioGRID) [PMID 37689310]; RAB11A (BioGRID) [PMID 37232246]; RBBP4 (BioGRID) [PMID 37689310]; RBBP5 (BioGRID) [PMID 37689310]; RBBP7 (BioGRID) [PMID 37689310]; RBX1 (BioGRID) [PMID 30349055]; RCOR1 (BioGRID) [PMID 34709266]; RGS1 (IntAct/BioGRID) [PMID 28514442, 33961781]; RPS6 (IntAct/BioGRID) [PMID 29568061]; RPS6KB2 (IntAct/BioGRID) [PMID 32707033]; SAMD3 (BioGRID) [PMID 33961781]; SAR1B (BioGRID) [PMID 35844135]; SLU7 (BioGRID) [PMID 33961781]; SMU1 (BioGRID) [PMID 37689310]; SNRNP40 (BioGRID) [PMID 37689310]; STK19 (IntAct/BioGRID) [PMID 32707033]; STK25 (IntAct/BioGRID) [PMID 32707033]; TACC1 (BioGRID) [PMID 33961781]; TESK1 (IntAct/BioGRID) [PMID 32707033].
ACACB interacts with THRSP (BioGRID) [PMID 33961781]; TMEM154 (BioGRID) [PMID 33961781]; TRIM23 (BioGRID) [PMID 35844135]; TSSK4 (BioGRID) [PMID 33961781]; USP53 (BioGRID) [PMID 35654790]; USP7 (BioGRID) [PMID 36243803]; VIRMA (BioGRID) [PMID 29507755]; VRK1 (IntAct/BioGRID) [PMID 32707033]; WDR5 (BioGRID) [PMID 37689310]; WDR53 (BioGRID) [PMID 37689310]; WDR5B (BioGRID) [PMID 37689310]; WDTC1 (BioGRID) [PMID 37689310]; WSB2 (BioGRID) [PMID 37689310]; ZC3H7A (BioGRID) [PMID 30995489]; ZFYVE27 (BioGRID) [PMID 33961781].